Compound: REBASTINIB
Species: Homo sapiens
Database: Probes & Drugs

Targets (114):
- ABL1 (ABL proto-oncogene 1, non-receptor tyrosine kinase): inhibitor, modulator; biochemical pActivity 9.1; cellular pActivity 9.08; drug target
- ABL2 (ABL proto-oncogene 2, non-receptor tyrosine kinase): biochemical pActivity 6.87
- ACOX3 (acyl-CoA oxidase 3, pristanoyl): biochemical pActivity 4.79
- ARAF (A-Raf proto-oncogene, serine/threonine kinase): biochemical pActivity 5.56
- AXL (AXL receptor tyrosine kinase): biochemical pActivity 7.38
- BCR (BCR activator of RhoGEF and GTPase): inhibitor; biochemical pActivity 6.42
- BLK (BLK proto-oncogene, Src family tyrosine kinase): biochemical pActivity 8.92
- BMX (BMX non-receptor tyrosine kinase): biochemical pActivity 6.7
- BRAF (B-Raf proto-oncogene, serine/threonine kinase): biochemical pActivity 4.58
- BTK (Bruton tyrosine kinase): biochemical pActivity 6.2
- CCND1 (cyclin D1): biochemical pActivity 6.05
- CDK1 (cyclin dependent kinase 1): biochemical pActivity 6.26
- CDK16 (cyclin dependent kinase 16): biochemical pActivity 6.5
- CDK17 (cyclin dependent kinase 17): biochemical pActivity 8.15
- CDK2 (cyclin dependent kinase 2): biochemical pActivity 6.7
- CDK3 (cyclin dependent kinase 3): biochemical pActivity 5.58
- CDK4 (cyclin dependent kinase 4): biochemical pActivity 6.05
- CDK5 (cyclin dependent kinase 5): biochemical pActivity 5.82
- CLK1 (CDC like kinase 1): biochemical pActivity 5.67
- CLK4 (CDC like kinase 4): biochemical pActivity 5.6
- CRKL (CRK like proto-oncogene, adaptor protein): cellular pActivity 5.94
- CSF1R (colony stimulating factor 1 receptor): biochemical pActivity 6.21
- CSK (C-terminal Src kinase): biochemical pActivity 6.99
- DDR1 (discoidin domain receptor tyrosine kinase 1): biochemical pActivity 6.57
- DDR2 (discoidin domain receptor tyrosine kinase 2): biochemical pActivity 6.9
- DYRK3 (dual specificity tyrosine phosphorylation regulated kinase 3): biochemical pActivity 6.15
- EIF2AK1 (eukaryotic translation initiation factor 2 alpha kinase 1): biochemical pActivity 6.18
- EPHA1 (EPH receptor A1): biochemical pActivity 6.82
- EPHA6 (EPH receptor A6): biochemical pActivity 7.77
- EPHA7 (EPH receptor A7): biochemical pActivity 7.06
- EPHB2 (EPH receptor B2): biochemical pActivity 6.51
- EPHB4 (EPH receptor B4): biochemical pActivity 7.19
- ERN1 (endoplasmic reticulum to nucleus signaling 1): biochemical pActivity 5.52
- FER (FER tyrosine kinase): biochemical pActivity 6.24
- FES (FES proto-oncogene, tyrosine kinase): biochemical pActivity 6.48
- FGFR1 (fibroblast growth factor receptor 1): biochemical pActivity 7.85
- FGFR2 (fibroblast growth factor receptor 2): biochemical pActivity 8.26
- FGFR3 (fibroblast growth factor receptor 3): biochemical pActivity 8.0
- FGFR4 (fibroblast growth factor receptor 4): biochemical pActivity 6.77
- FGR (FGR proto-oncogene, Src family tyrosine kinase): biochemical pActivity 7.42
- FLT1 (fms related receptor tyrosine kinase 1): biochemical pActivity 6.5
- FLT3 (fms related receptor tyrosine kinase 3): inhibitor; biochemical pActivity 8.15
- FLT4 (fms related receptor tyrosine kinase 4): biochemical pActivity 6.62
- FRK (fyn related Src family tyrosine kinase): biochemical pActivity 6.61
- FYN (FYN proto-oncogene, Src family tyrosine kinase): biochemical pActivity 6.9
- HCK (HCK proto-oncogene, Src family tyrosine kinase): biochemical pActivity 7.08
- HIPK4 (homeodomain interacting protein kinase 4): biochemical pActivity 6.35
- IRAK1 (interleukin 1 receptor associated kinase 1): biochemical pActivity 6.52
- IRAK4 (interleukin 1 receptor associated kinase 4): biochemical pActivity 4.63
- ITK (IL2 inducible T cell kinase): biochemical pActivity 6.57
- JAK1 (Janus kinase 1): biochemical pActivity 6.07
- JAK2 (Janus kinase 2): biochemical pActivity 5.35
- KDR (kinase insert domain receptor): inhibitor; cellular pActivity 8.4
- KIT (KIT proto-oncogene, receptor tyrosine kinase): biochemical pActivity 6.32
- LCK (LCK proto-oncogene, Src family tyrosine kinase): biochemical pActivity 7.48
- LIMK1 (LIM domain kinase 1): biochemical pActivity 6.74
- LIMK2 (LIM domain kinase 2): biochemical pActivity 5.46
- LRRK2 (leucine rich repeat kinase 2): biochemical pActivity 6.21
- LTK (leukocyte receptor tyrosine kinase): biochemical pActivity 6.58
- LYN (LYN proto-oncogene, Src family tyrosine kinase): inhibitor; biochemical pActivity 7.54
- MAP3K11 (mitogen-activated protein kinase kinase kinase 11): biochemical pActivity 6.22
- MAP3K20 (mitogen-activated protein kinase kinase kinase 20): biochemical pActivity 6.73
- MAP3K7 (mitogen-activated protein kinase kinase kinase 7): biochemical pActivity 8.2
- MAP3K9 (mitogen-activated protein kinase kinase kinase 9): biochemical pActivity 7.46
- MAP4K1 (mitogen-activated protein kinase kinase kinase kinase 1): biochemical pActivity 6.25
- MAP4K2 (mitogen-activated protein kinase kinase kinase kinase 2): biochemical pActivity 6.3
- MAP4K4 (mitogen-activated protein kinase kinase kinase kinase 4): biochemical pActivity 6.46
- MAP4K5 (mitogen-activated protein kinase kinase kinase kinase 5): biochemical pActivity 6.21
- MAPK10 (mitogen-activated protein kinase 10): biochemical pActivity 7.14
- MAPK11 (mitogen-activated protein kinase 11): biochemical pActivity 6.1
- MAPK14 (mitogen-activated protein kinase 14): biochemical pActivity 6.26
- MAPK15 (mitogen-activated protein kinase 15): biochemical pActivity 6.56
- MAPK8 (mitogen-activated protein kinase 8): biochemical pActivity 4.58
- MAPK9 (mitogen-activated protein kinase 9): biochemical pActivity 6.32
- MAPKAPK2 (MAPK activated protein kinase 2): biochemical pActivity 5.33
- MERTK (MER proto-oncogene, tyrosine kinase): biochemical pActivity 8.12
- MET (MET proto-oncogene, receptor tyrosine kinase): biochemical pActivity 6.75
- MINK1 (misshapen like kinase 1): biochemical pActivity 7.96
- MKNK2 (MAPK interacting serine/threonine kinase 2): biochemical pActivity 6.4
- MST1R (macrophage stimulating 1 receptor): biochemical pActivity 6.32
- MYLK (myosin light chain kinase): biochemical pActivity 5.66
- NEK9 (NIMA related kinase 9): biochemical pActivity 6.22
- NTRK1 (neurotrophic receptor tyrosine kinase 1): inhibitor; biochemical pActivity 8.26
- NTRK2 (neurotrophic receptor tyrosine kinase 2): biochemical pActivity 7.46
- NTRK3 (neurotrophic receptor tyrosine kinase 3): biochemical pActivity 7.42
- PDGFRA (platelet derived growth factor receptor alpha): biochemical pActivity 7.16
- PLK4 (polo like kinase 4): biochemical pActivity 5.39
- PTK2 (protein tyrosine kinase 2): biochemical pActivity 6.6
- PTK2B (protein tyrosine kinase 2 beta): biochemical pActivity 5.89
- PTK6 (protein tyrosine kinase 6): biochemical pActivity 7.23
- RAF1 (Raf-1 proto-oncogene, serine/threonine kinase): biochemical pActivity 6.89
- RCC1 (regulator of chromosome condensation 1): biochemical pActivity 7.73
- RET (ret proto-oncogene): biochemical pActivity 5.92
- RIPK1 (receptor interacting serine/threonine kinase 1): biochemical pActivity 8.19
- RIPK3 (receptor interacting serine/threonine kinase 3): biochemical pActivity 6.81
- ROS1 (ROS proto-oncogene 1, receptor tyrosine kinase): biochemical pActivity 6.47
- RPS6KA1 (ribosomal protein S6 kinase A1): biochemical pActivity 6.85
- RPS6KA4 (ribosomal protein S6 kinase A4): biochemical pActivity 4.89
- SLK (STE20 like kinase): biochemical pActivity 6.17
- SRC (SRC proto-oncogene, non-receptor tyrosine kinase): biochemical pActivity 6.35
- SRMS (src-related kinase lacking C-terminal regulatory tyrosine and N-terminal myristylation sites): biochemical pActivity 6.43
- STK10 (serine/threonine kinase 10): biochemical pActivity 7.33
- STK3 (serine/threonine kinase 3): biochemical pActivity 4.92
- STK4 (serine/threonine kinase 4): biochemical pActivity 4.59
- SYK (spleen associated tyrosine kinase): biochemical pActivity 6.27
- TAOK3 (TAO kinase 3): biochemical pActivity 4.85
- TEK (TEK receptor tyrosine kinase): inhibitor; biochemical pActivity 8.22
- TESK2 (testis associated actin remodelling kinase 2): biochemical pActivity 8.7
- TNIK (TRAF2 and NCK interacting kinase): biochemical pActivity 5.73
- TNK1 (tyrosine kinase non receptor 1): biochemical pActivity 7.26
- TTK (TTK protein kinase): biochemical pActivity 6.54
- TYRO3 (TYRO3 protein tyrosine kinase): biochemical pActivity 7.06
- ULK2 (unc-51 like autophagy activating kinase 2): biochemical pActivity 6.5
- YES1 (YES proto-oncogene 1, Src family tyrosine kinase): inhibitor; biochemical pActivity 8.71
